Organism: Mus musculus
Source: MSigDB 2026.2.Mm, GO biological process

Members (26):
- Actn3 (actinin alpha 3)
- Ar (androgen receptor)
- Asb2 (ankyrin repeat and SOCS box-containing 2)
- Atp2a2 (ATPase, Ca++ transporting, cardiac muscle, slow twitch 2)
- Cacna1s (calcium channel, voltage-dependent, L type, alpha 1S subunit)
- Cflar (CASP8 and FADD-like apoptosis regulator)
- Cmya5 (cardiomyopathy associated 5)
- Gtf2i (general transcription factor II I)
- Gtf2ird1 (general transcription factor II I repeat domain-containing 1)
- Gtf2ird2 (GTF2I repeat domain containing 2)
- Igfbp5 (insulin-like growth factor binding protein 5)
- Mstn (myostatin)
- Mtor (mechanistic target of rapamycin kinase)
- Myh7 (myosin, heavy polypeptide 7, cardiac muscle, beta)
- Mymk (myomaker, myoblast fusion factor)
- Myoc (myocilin)
- Myod1 (myogenic differentiation 1)
- Myoz1 (myozenin 1)
- Myoz2 (myozenin 2)
- Myoz3 (myozenin 3)
- Nfatc1 (nuclear factor of activated T cells, cytoplasmic, calcineurin dependent 1)
- Ppp3ca (protein phosphatase 3, catalytic subunit, alpha isoform)
- Tead1 (TEA domain family member 1)
- Tnnc1 (troponin C, cardiac/slow skeletal)
- Tnni1 (troponin I, skeletal, slow 1)
- Tnnt1 (troponin T1, skeletal, slow)

Set: GOBP_SKELETAL_MUSCLE_ADAPTATION
skeletal muscle adaptation
Exact source: GO:0043501
